# Williams-Beuren syndrome

Organism: Caenorhabditis elegans
Source: Alliance of Genome Resources disease annotations
Evidence codes: IEA electronic annotation; IMP mutant phenotype

A syndrome that is characterized by mild to moderate intellectual disability, a broad forehead, a short nose with a broad tip, full cheeks, and a wide mouth with full lips and difficulty with visual-spatial tasks and has material basis in hemizygous deletion of 1.5 to 1.8 Mb on chromosome 7q11.23.

Associated genes (13):
- F44B9.8 (putative replication factor C subunit 5): implicated via orthology, IEA based on rfc5 (Dre)
- src-2 (Tyrosine protein-kinase src-2): implicated via orthology, IEA based on Src (Mmu)
- dnj-18 (J domain-containing protein): implicated via orthology, IEA based on DNAJC30 (Hsa)
- mom-5 (Protein mom-5): implicated via orthology, IEA based on FZD3 (Hsa)
- cfz-2 (Frizzled-2): implicated via orthology, IEA based on Fzd9 (Mmu), fzd9b (Dre)
- dlg-1 (Disks large homolog 1): implicated via orthology, IEA based on Dlg4 (Mmu)
- src-1 (Tyrosine protein-kinase src-1): implicated via orthology, IEA based on Src (Mmu)
- drr-2 (RRM domain-containing protein): implicated via orthology, IEA based on EIF4H (Hsa), Eif4h (Mmu)
- W09G3.7 (Williams-Beuren syndrome chromosomal region 16 protein;uncharacterized protein): implicated via orthology, IEA based on RCC1L (Hsa)
- nsun-1 (26S rRNA (cytosine-C(5))-methyltransferase nsun-1): implicated, IMP PMID:33289480
- C27F2.4 (Methyltransferase BUD23): implicated via orthology, IEA based on BUD23 (Hsa)
- rfc-2 (Replication factor C subunit 2): implicated via orthology, IEA based on rfc2 (Dre)
- nsun-5 (26S rRNA (cytosine-C(5))-methyltransferase nsun-5): implicated, IMP PMID:33289480

Identifier: DOID:1928
Synonyms: Beuren syndrome; chromosome 7q11.23 deletion syndrome; chromosome 7q11.23 deletion syndrome, 1.5- to 1.8-MB; Fanconi Schlesinger syndrome; hypercalcemia-supravalvar aortic stenoses; hypercalcemia supravalvar aortic stenosis
Parent terms: is a autosomal dominant disease; is a chromosomal deletion syndrome; is a intellectual disability; is a supravalvular aortic stenosis
